Relations of Homo sapiens OR11G2 in curated interaction databases, through Pathway Commons

OR11G2 interacts with ESRRB (BioGRID) [PMID 33961781]; HPCAL4 (BioGRID) [PMID 33961781]; MLNR (BioGRID) [PMID 33961781]; SLC26A4 (BioGRID) [PMID 33961781].